rasgap
Homo sapiens, Harmonizome dataset GeneRIF Biological Term Annotations

Set type: biological term
Association: gene-biological term associations from literature-supported statements describing functions of genes
Measurement: association by literature curation

Genes (15):
ARHGAP35 CAPNS1 CASP3 EGF EIF2S1 FAF2 G3BP1 ITGB2 NCK1 NF1 RASA1 RASAL1 RASAL2 TLR2 USP10
